cell proliferation in hindbrain ventricular zone
Danio rerio, Gene Ontology annotations

The multiplication or reproduction of cells, resulting in the expansion of a cell population in the hindbrain region that is adjacent to the ventricular cavity.

Identifier: GO:0021923
Parent terms: is a cell proliferation in hindbrain
Aspect: biological process
Evidence codes: IMP mutant phenotype

Genes annotated directly (1):
- gas2l3 (growth arrest specific 2 like 3): acts upstream of or within, IMP PMID:25131197
